# protein desumoylation

Organism: Aspergillus nidulans FGSC A4
Source: Gene Ontology annotations
Aspect: biological process
Evidence codes: IBA biological aspect of ancestor; IMP mutant phenotype

The process in which a SUMO protein (small ubiquitin-related modifier) is cleaved from its target protein.

Genes annotated directly (2):
- ANIA_08192 (SUMO protease ULP2): involved in, IBA
- ANIA_02689 (SUMO protease ULP1): involved in, IBA | acts upstream of or within, IMP PMID:24279728

Identifier: GO:0016926
Synonyms: desumoylation; protein desumolation
Parent terms: is a peptidyl-lysine modification; is a protein modification by small protein removal
